# PMC4493987-12863 2015 240 MOESM1 ESM.xls-Samples-MECP2 E2 DNA Sequences Used For Analysis Of Selection MECP2

Organism: Homo sapiens
Source: Enrichr library Rummagene transcription factors
Set type: gene sets mined from supplementary tables of open-access papers
Resource: https://rummagene.com/

Genes (17):
FAU RPS13 RPS15 RPS16 RPS17 RPS18 RPS19 RPS20 RPS21 RPS23 RPS24 RPS25 RPS26 RPS26P11 RPS27 RPS28 RPS29

Study: PMC4493987
